AGK (Homo sapiens): relations recorded in curated interaction databases

AGK interacts with ACE2 (BioGRID) [PMID 34709727]; AGO4 (IntAct/BioGRID) [PMID 19167051]; ALAS1 (BioGRID) [PMID 28712724]; AP3S1 (IntAct/BioGRID) [PMID 28514442, 33961781]; APP (IntAct) [PMID 30664241]; ATG16L1 (BioGRID) [PMID 30196744]; ATP12A (IntAct/BioGRID) [PMID 28514442, 33961781]; ATP1A3 (BioGRID) [PMID 33961781]; ATP2B3 (BioGRID) [PMID 28712724]; ATP2C1 (BioGRID) [PMID 33961781]; AURKB (BioGRID) [PMID 31586073]; B2M (IntAct) [PMID 28169297]; BAD (IntAct/BioGRID) [PMID 31980649]; BIRC3 (BioGRID) [PMID 30948266]; BMI1 (BioGRID) [PMID 24457600]; BRD7 (BioGRID) [PMID 30940648]; C2CD2 (BioGRID) [PMID 33961781]; C9orf78 (BioGRID) [PMID 35241646]; CBX1 (BioGRID) [PMID 35271311]; CCNF (BioGRID) [PMID 33729478, 36114006]; CFTR (IntAct/BioGRID) [PMID 26618866, 36012204]; CNNM4 (BioGRID) [PMID 28712724]; COQ9 (BioGRID) [PMID 27499296]; COX11 (BioGRID) [PMID 33961781]; CUL3 (IntAct/BioGRID) [PMID 21145461].
AGK interacts with CYSTM1 (BioGRID) [PMID 28712724]; DCTN1 (IntAct/BioGRID) [PMID 26638075]; DDRGK1 (BioGRID) [PMID 32807901]; DERL1 (BioGRID) [PMID 34079125]; DHCR24 (BioGRID) [PMID 28712724]; DOT1L (BioGRID) [PMID 35850772]; DYM (BioGRID) [PMID 33961781]; ECPAS (BioGRID) [PMID 33961781]; EFTUD2 (BioGRID) [PMID 28712724]; EGLN3 (BioGRID) [PMID 26972000]; EP300 (BioGRID) [PMID 33742100]; FARP2 (BioGRID) [PMID 32203420]; FAS (BioGRID) [PMID 33961781]; FASTKD3 (BioGRID) [PMID 28712724]; FBF1 (IntAct/BioGRID) [PMID 26638075]; FBXO6 (BioGRID) [PMID 22268729]; FGD5 (BioGRID) [PMID 32203420]; GBA1 (BioGRID) [PMID 28712724]; GPR107 (BioGRID) [PMID 33961781]; GTPBP6 (BioGRID) [PMID 28712724]; HCCS (IntAct/BioGRID) [PMID 28514442, 33961781]; HCK (HPRD) [PMID 16169070]; HIF1AN (BioGRID) [PMID 26972000]; HTT (IntAct) [PMID 32814053]; IFITM1 (BioGRID) [PMID 34709727].
AGK interacts with INS (BioGRID) [PMID 32457219]; INTS4 (BioGRID) [PMID 33961781]; ITFG1 (BioGRID) [PMID 25437307]; KBTBD4 (BioGRID) [PMID 33417871]; KLF16 (IntAct/BioGRID) [PMID 35140242]; LACC1 (IntAct) [PMID 27478939]; LAMTOR1 (BioGRID) [PMID 34079125]; LIMK1 (IntAct/BioGRID) [PMID 32707033]; LMNB1 (BioGRID) [PMID 35271311]; LRRK2 (IntAct) [PMID 31046837]; MAPT (IntAct) [PMID 35063084]; MED23 (IntAct/BioGRID) [PMID 25281560]; MEN1 (BioGRID) [PMID 35850772]; METTL13 (BioGRID) [PMID 33961781]; MRPL58 (IntAct/BioGRID) [PMID 20186120]; MYC (IntAct) [PMID 21150319]; MYCN (BioGRID) [PMID 35013218]; NDUFA4 (BioGRID) [PMID 27499296]; NEU1 (BioGRID) [PMID 33961781]; NPHP1 (IntAct/BioGRID) [PMID 26638075]; NR3C1 (BioGRID) [PMID 31182584]; NTRK1 (BioGRID) [PMID 25921289]; OTUB1 (IntAct/BioGRID) [PMID 26752685]; PAK6 (IntAct/BioGRID) [PMID 32707033]; PCSK9 (BioGRID) [PMID 23085658].
AGK interacts with PDLIM1 (HPRD) [PMID 16169070]; PHB1 (BioGRID) [PMID 27025967]; PLEKHA4 (BioGRID) [PMID 31091453]; POC5 (IntAct/BioGRID) [PMID 26638075]; PPIC (BioGRID) [PMID 28712724]; PRDM1 (IntAct/BioGRID) [PMID 35140242]; PRKN (BioGRID) [PMID 24244333, 32929329, 35256949, 35509820]; PRSS8 (BioGRID) [PMID 33961781]; RAB18 (IntAct/BioGRID) [PMID 28514442, 33961781]; RAB29 (BioGRID) [PMID 33961781]; RAB5A (IntAct/BioGRID) [PMID 31980649]; RAF1 (BioGRID) [PMID 36244648]; RIPK4 (IntAct/BioGRID) [PMID 26972000]; RNF113A (BioGRID) [PMID 35819319]; RNF2 (BioGRID) [PMID 24457600]; RSPRY1 (IntAct/BioGRID) [PMID 28514442]; RYBP (IntAct/BioGRID) [PMID 34316702]; RYK (BioGRID) [PMID 21875946]; SFXN1 (BioGRID) [PMID 34079125]; SFXN2 (BioGRID) [PMID 28712724]; SLC25A12 (BioGRID) [PMID 32877691]; SLC25A24 (BioGRID) [PMID 28712724]; SLC2A1 (BioGRID) [PMID 28712724]; SLC39A14 (BioGRID) [PMID 28712724]; SMPDL3B (BioGRID) [PMID 28712724].
AGK interacts with SNX4 (BioGRID/HPRD) [PMID 16169070, 28712724]; SPRTN (BioGRID) [PMID 33567341]; STIP1 (BioGRID) [PMID 33239621]; TCTN2 (IntAct/BioGRID) [PMID 26638075]; TIMM10 (IntAct/BioGRID) [PMID 28514442, 33961781]; TIMM10B (IntAct/BioGRID) [PMID 28514442, 28712724, 33961781]; TIMM22 (BioGRID) [PMID 28712724]; TIMM29 (IntAct/BioGRID) [PMID 28514442, 28712724, 32877691, 33961781]; TIMM9 (BioGRID) [PMID 33961781]; TNFAIP2 (BioGRID) [PMID 33961781]; TNIP1 (BioGRID) [PMID 36898370]; TRIM14 (BioGRID) [PMID 29053956]; TRIM25 (BioGRID) [PMID 29117863]; TRIM67 (BioGRID) [PMID 36215168]; TTI1 (BioGRID) [PMID 33961781]; TUBA1A (BioGRID) [PMID 33961781]; TULP3 (BioGRID) [PMID 33187986]; UFL1 (BioGRID) [PMID 32807901]; VIRMA (BioGRID) [PMID 29507755]; WDR5 (BioGRID) [PMID 33022573]; WWOX (BioGRID) [PMID 30619736]; WWP2 (BioGRID) [PMID 25071155]; XPO1 (BioGRID) [PMID 33961781]; ZNF598 (BioGRID) [PMID 28685749]; ZRANB1 (BioGRID) [PMID 33853758, 35944360].
AGK is in a complex with TIMM10 (IntAct) [PMID 14681455, 32901109]; TIMM22 (IntAct) [PMID 14681455, 32901109]; TIMM29 (IntAct) [PMID 14681455, 32901109]; TIMM9 (IntAct) [PMID 14681455, 32901109]; TRMT10B (IntAct) [PMID 14681455, 32901109].